Transcription factor: CTCFL (CCCTC-binding factor like)
Species: Homo sapiens
Database: ChEA3 tissue library, brain
Content: genes co-expressed with the factor in samples of this tissue

Co-expressed genes (300):
PARP15, RDH16, ZC3H11D, HTN1, KLRD1, RP11-749H20.3, EFCAB3, RP11-153M7.3, GALR1, GADL1, SPATA6L, TRAPPC3L, CFAP69, LDHAL6CP, OLA1P3, AKR1B15, ARHGAP15, TMEM236, KIR3DX1, TIGD1, TCAF2, ALPK1, REXO1L1P, TOGARAM2, MYOM3,
PDE6A, TCF23, ACSM2A, IKZF3, ANKLE1, RP1-76C18.1, RP11-307A17.2, LINC02898, DELEC1, POTEC, NIBAN3, C4BPB, AP002962.1, TNFRSF9, SLC22A25, HTRA4, SLFN12L, NXNL2, KCNE4, HCAR1, TPH2, ACSM2B, CASP14, TECRL, RP11-568K15.1,
HSD17B2, IYD, FMO5, CYSLTR1, ZNF471, AMD1P4, RP11-484L7.2, SLC30A2, ADH4, AC008072.1, EYS, CCDC122, KCNA7, DYNAP, NCMAP, F2RL3, GGT6, ADGRE2, KYNU, HTN3, NECTIN4, KCNK6, C1orf56, AL023806.1, LYL1,
TMEM182, CA5B, ERVW-1, SLC5A1, CEP95, NANOG, CCL28, CCDC125, UGT1A1, RP11-286N22.8, TMEM212, ARID2, PKD1L2, TEX35, ITK, CTD-2206N4.4, ATP10B, FYB2, EPPIN, MYLK3, GTF2IP7, FCRL5, SPN, XAF1, SHISAL2A,
PABPC1P11, RP5-1000K24.2, ANKRD10, NHSL1, CTD-2554C21.2, MCOLN3, INSL6, WDPCP, ABCA9, RP11-455G16.1, CYB5R5, PCDHA4, LRRC74B, ATP8B3, OCLN, HELB, ASTN2, CHP2, CNOT9, ANKRD20A19P, SLC9A4, MR1, SACK1F, GLB1L3, PRRG4,
FBXO48, ACOT11, ASB4, PTPN7, SRSF6, ZNF286A, OPHN1, PTBP2, SHISA9, AL365202.1, CABP4, SLC14A2, IL12RB1, CTC-281F24.3, TMC2, GFI1B, CATSPERB, ADGRF1, ZNF969P, LY9, MDM4, C4orf36, G6PC1, CCDC169, APOL4,
FCAR, VNN3P, POU5F2, CLN5, LCLAT1, C5AR2, PLIN5, MX2, MRPL42, GSTO2, RP11-10O17.1, TRA2A, SULT1C5P, GSG1, RAD52, RGPD5, NPFFR1, MEIOC, PRDM7, FRK, MCOLN2, CRACR2A, ZNF774, PTGIR, DUOX2,
CSPG4P12, GCSAML, ZNF814, CYSLTR2, CPN2, CASP10, LECT2, MCTP2, RP11-386I23.1, TPTEP1, SHC4, GSDMA, CFAP107, ARL17B, GOLGA2P11, TOR1AIP2, RP11-490K7.4, GBP4, NPAP1, SERPINA10, UGT2A1, TMEM154, RP11-169L17.3, BSND, ORC4,
RANBP17, SCART1, ZSCAN30, PATE4, CSNK1A1, WTIP, CA5A, ABO, TPRXL, NUGGC, CASP2, MMS22L, DNAJB7, CYP1A2, ABCC9, TSLIG3C, SH2D3A, DPYSL2, ZNF793, DENND2C, EFCAB5, IQCF3, CRX, CIROZ, ZNF665,
TMEM40, RP11-536C10.3, RP11-526A4.1, CCDC38, ZC3H12D, CNKSR3, IAH1, RNF125, SFT2D2, CTC-359D24.3, POLR2J3, MARCKSL1P2, RP11-453N18.1, MORC4, SLC25A45, OTUD6A, SPTLC3, WHAMMP3, TRIM72, ASB3, RASEF, WFDC11, FCRL1, TMPRSS11B, PRKY,
ZNF670-ZNF695, SLC47A1, AC009060.1, KIAA2012, ATP6V0D2, SEC14L6, DGKA, RP4-635E18.9, TLK1, SIGLEC10, CAPS2, WTAP, KLRK1, FER1L5, ZNF562, RP11-646I6.3, MZB1, PPIP5K2, NCKAP1L, RP11-515E23.1, CHRM5, DCLRE1C, TBC1D32, INTU, IARS2P1,
TEX9, POTEH, MGAT4EP, IL21R, TMEM33, ZNF812P, USHBP1, HERC2P8, GK5, OPRM1, HERC2P5, LHFPL5, RP5-1063M23.3, RP11-402K9.1, BAZ2B, IGFL4, ETNK1, EIF4E, AC156455.2, FAM241A, PGBD4, FAM76A, OPRD1, HYAL4, PRDM14
